Gene set: Ataxia with vitamin E deficiency ORPHA:96
Species: Homo sapiens
Database: Enrichr library Orphanet Augmented 2021
Set type: genes associated with a disease
Resource: http://www.orphadata.org/

Genes (101):
- A1CF (APOBEC1 complementation factor)
- ABCG5 (ATP binding cassette subfamily G member 5)
- ABCG8 (ATP binding cassette subfamily G member 8)
- ACOT12 (acyl-CoA thioesterase 12)
- ACSM2A (acyl-CoA synthetase medium chain family member 2A)
- ACSM2B (acyl-CoA synthetase medium chain family member 2B)
- ADH4 (alcohol dehydrogenase 4 (class II), pi polypeptide)
- AFM (afamin)
- AGXT (alanine--glyoxylate aminotransferase)
- AGXT2 (alanine--glyoxylate aminotransferase 2)
- AKR1C4 (aldo-keto reductase family 1 member C4)
- AKR1D1 (aldo-keto reductase family 1 member D1)
- AKR7L (aldo-keto reductase family 7 like (gene/pseudogene))
- ALDH1L1 (aldehyde dehydrogenase 1 family member L1)
- ANGPTL3 (angiopoietin like 3)
- ANKS4B (ankyrin repeat and sterile alpha motif domain containing 4B)
- APCS (amyloid P component, serum)
- APOA5 (apolipoprotein A5)
- APOF (apolipoprotein F)
- APOH (apolipoprotein H)
- ARHGEF26 (Rho guanine nucleotide exchange factor 26)
- BAAT (bile acid-CoA:amino acid N-acyltransferase)
- BHMT (betaine--homocysteine S-methyltransferase)
- C3P1 (complement 3 precursor pseudogene)
- C4BPB (complement component 4 binding protein beta)
- C8A (complement C8 alpha chain)
- C8B (complement C8 beta chain)
- CCL16 (C-C motif chemokine ligand 16)
- CCND2P1 (cyclin D2 pseudogene 1)
- CFHR1 (complement factor H related 1)
- CFHR2 (complement factor H related 2)
- CFHR4 (complement factor H related 4)
- CFHR5 (complement factor H related 5)
- CPB2 (carboxypeptidase B2)
- CPN1 (carboxypeptidase N subunit 1)
- CPN2 (carboxypeptidase N subunit 2)
- CRP (C-reactive protein)
- CYP1A2 (cytochrome P450 family 1 subfamily A member 2)
- CYP2B6 (cytochrome P450 family 2 subfamily B member 6)
- CYP2C9 (cytochrome P450 family 2 subfamily C member 9)
- CYP3A4 (cytochrome P450 family 3 subfamily A member 4)
- CYP4A11 (cytochrome P450 family 4 subfamily A member 11)
- CYP4A22 (cytochrome P450 family 4 subfamily A member 22)
- CYP8B1 (cytochrome P450 family 8 subfamily B member 1)
- DAO (D-amino acid oxidase)
- DMGDH (dimethylglycine dehydrogenase)
- DNAJC22 (DnaJ heat shock protein family (Hsp40) member C22)
- F13B (coagulation factor XIII B chain)
- F9 (coagulation factor IX)
- FAM47E (family with sequence similarity 47 member E)
- FYTTD1P1 (forty-two-three domain containing 1 pseudogene 1)
- G6PC1 (glucose-6-phosphatase catalytic subunit 1)
- GC (GC vitamin D binding protein)
- GPLD1 (glycosylphosphatidylinositol specific phospholipase D1)
- HAO1 (hydroxyacid oxidase 1)
- HAO2 (hydroxyacid oxidase 2)
- HNF4A (hepatocyte nuclear factor 4 alpha)
- HOGA1 (4-hydroxy-2-oxoglutarate aldolase 1)
- HRG (histidine rich glycoprotein)
- IYD (iodotyrosine deiodinase)
- KLB (klotho beta)
- KNG1 (kininogen 1)
- LECT2 (leukocyte cell derived chemotaxin 2)
- MBL2 (mannose binding lectin 2)
- MTND4P20 (MT-ND4 pseudogene 20)
- NADK2 (NAD kinase 2, mitochondrial)
- NR1I3 (nuclear receptor subfamily 1 group I member 3)
- OR10J6P (olfactory receptor family 10 subfamily J member 6 pseudogene)
- OTC (ornithine transcarbamylase)
- PAH (phenylalanine hydroxylase)
- PLG (plasminogen)
- PON1 (paraoxonase 1)
- PON3 (paraoxonase 3)
- SAA4 (serum amyloid A4, constitutive)
- SERPINA10 (serpin family A member 10)
- SERPINA4 (serpin family A member 4)
- SERPINA7 (serpin family A member 7)
- SLC13A5 (solute carrier family 13 member 5)
- SLC17A2 (solute carrier family 17 member 2)
- SLC17A4 (solute carrier family 17 member 4)
- SLC19A3 (solute carrier family 19 member 3)
- SLC22A10 (solute carrier family 22 member 10 (gene/pseudogene))
- SLC22A9 (solute carrier family 22 member 9)
- SLC25A47 (solute carrier family 25 member 47)
- SLC27A5 (solute carrier family 27 member 5)
- SLC2A2 (solute carrier family 2 member 2)
- SLC30A10 (solute carrier family 30 member 10)
- SLCO1B1 (solute carrier organic anion transporter family member 1B1)
- SMLR1 (small leucine rich protein 1)
- SMUG1P1 (single-strand-selective monofunctional uracil-DNA glycosylase 1 pseudogene 1)
- SPP2 (secreted phosphoprotein 2)
- SULT2A1 (sulfotransferase family 2A member 1)
- TAT (tyrosine aminotransferase)
- TLCD4 (TLC domain containing 4)
- TTPA (alpha tocopherol transfer protein)
- UGT1A1 (UDP glucuronosyltransferase family 1 member A1)
- UGT1A9 (UDP glucuronosyltransferase family 1 member A9)
- UGT2B10 (UDP glucuronosyltransferase family 2 member B10)
- UGT2B15 (UDP glucuronosyltransferase family 2 member B15)
- UGT2B27P (UDP glucuronosyltransferase family 2 member B27, pseudogene)
- UGT2B4 (UDP glucuronosyltransferase family 2 member B4)
